# Phenylthiourea

Organism: Homo sapiens
Source: DSigDB
Evidence: ChEMBL activity

Targets (1):
- TYR (tyrosinase)
